C2orf15 (Homo sapiens): relations recorded in curated interaction databases

C2orf15 interacts with AGER (IntAct) [PMID 32814053]; DYNLT3 (IntAct/BioGRID) [PMID 32296183]; EZR (IntAct) [PMID 32814053]; PKN1 (IntAct) [PMID 32814053]; UQCRC1 (IntAct) [PMID 32814053].